# PMC7865493 F2

Organism: Homo sapiens
Source: Enrichr library PFOCR Pathways 2023
Set type: genes read from a pathway figure of a published paper
Resource: https://pfocr.wikipathways.org/

Genes (10):
LORICRIN, CYP1A1, STAT6, AHR, IL22B, HMOX1, ARNT, FLG, IL22, OVOL1

Study: PMC7865493
